GO term: synaptic transmission, glycinergic
Species: Homo sapiens
Database: Gene Ontology annotations
Description: The vesicular release of glycine from a presynapse, across a chemical synapse, the subsequent activation of glycine receptors at the postsynapse of a target cell (neuron, muscle, or secretory cell) and the effects of this activation on the postsynaptic membrane potential and ionic composition of the postsynaptic cytosol. This process encompasses both spontaneous and evoked release of neurotransmitter and all parts of synaptic vesicle exocytosis. Evoked transmission starts with the arrival of an action potential at the presynapse.
Identifier: GO:0060012
Synonyms: glycinergic synaptic transmission
Parent terms: is a chemical synaptic transmission
Aspect: biological process
Evidence codes: IBA biological aspect of ancestor; IEA electronic annotation; IMP mutant phenotype; ISS sequence or structural similarity

Genes annotated directly (3):
- GLRA1 (glycine receptor alpha 1): involved in, ISS
- GLRB (glycine receptor beta): involved in, IBA; IEA
- SLC6A5 (solute carrier family 6 member 5): involved in, IMP PMID:16751771; IBA
